GO term: natural killer cell differentiation
Species: Xenopus laevis
Database: Gene Ontology annotations
Description: The process in which a relatively unspecialized cell acquires the specialized features of a natural killer cell.
Identifier: GO:0001779
Synonyms: NK cell differentiation
Parent terms: is a lymphocyte differentiation; is a natural killer cell activation
Aspect: biological process
Evidence codes: ISS sequence or structural similarity

Genes annotated directly (1):
- rabl3.S (RAB, member of RAS oncogene family-like 3 S homeolog): acts upstream of or within, ISS
